# skeleton

Organism: Homo sapiens
Source: Harmonizome dataset GeneRIF Biological Term Annotations
Set type: biological term
Association: gene-biological term associations from literature-supported statements describing functions of genes
Measurement: association by literature curation

Genes (43):
- CDAN1 (codanin 1)
- TAPT1 (transmembrane anterior posterior transformation 1)
- CXCL8 (C-X-C motif chemokine ligand 8)
- CFTR (CF transmembrane conductance regulator)
- CALML6 (calmodulin like 6)
- TGFBR2 (transforming growth factor beta receptor 2)
- EPB41 (erythrocyte membrane protein band 4.1)
- SPTBN1 (spectrin beta, non-erythrocytic 1)
- PTH1R (parathyroid hormone 1 receptor)
- ITGA5 (integrin subunit alpha 5)
- EGFR (epidermal growth factor receptor)
- IL2 (interleukin 2)
- SLC4A1 (solute carrier family 4 member 1 (Diego blood group))
- SPTB (spectrin beta, erythrocytic)
- PDE3A (phosphodiesterase 3A)
- PDGFRB (platelet derived growth factor receptor beta)
- GP1BA (glycoprotein Ib platelet subunit alpha)
- LHFPL1 (LHFPL tetraspan subfamily member 1)
- DIRAS3 (DIRAS family GTPase 3)
- MAPT (microtubule associated protein tau)
- TGM2 (transglutaminase 2)
- NKX3-2 (NK3 homeobox 2)
- VPS4A (vacuolar protein sorting 4 homolog A)
- BMP4 (bone morphogenetic protein 4)
- TLR2 (toll like receptor 2)
- PTPRC (protein tyrosine phosphatase receptor type C)
- GDF5 (growth differentiation factor 5)
- RAF1 (Raf-1 proto-oncogene, serine/threonine kinase)
- DKK1 (dickkopf Wnt signaling pathway inhibitor 1)
- ANK1 (ankyrin 1)
- SPTA1 (spectrin alpha, erythrocytic 1)
- FLNA (filamin A)
- TRPV5 (transient receptor potential cation channel subfamily V member 5)
- EGF (epidermal growth factor)
- PTH2R (parathyroid hormone 2 receptor)
- EPB42 (erythrocyte membrane protein band 4.2)
- SLC10A2 (solute carrier family 10 member 2)
- LFNG (LFNG O-fucosylpeptide 3-beta-N-acetylglucosaminyltransferase)
- DLX3 (distal-less homeobox 3)
- KATNA1 (katanin catalytic subunit A1)
- HRAS (HRas proto-oncogene, GTPase)
- CD47 (CD47 molecule)
- BGLAP (bone gamma-carboxyglutamate protein)
